BCL7B (Homo sapiens): relations recorded in curated interaction databases

BCL7B interacts with ACTBL2 (IntAct/BioGRID) [PMID 28514442, 33961781]; ACTG1 (BioGRID) [PMID 35271311]; ACTL6A (BioGRID) [PMID 24981860]; AGPAT3 (BioGRID) [PMID 33961781]; ANKRD49 (BioGRID) [PMID 33961781]; AR (BioGRID) [PMID 33640491]; ARHGAP44 (BioGRID) [PMID 33961781]; ARID1A (BioGRID) [PMID 24981860, 26344197]; ARID1B (BioGRID) [PMID 24981860, 26344197]; ATL2 (IntAct/BioGRID) [PMID 26496610]; BCL7A (BioGRID) [PMID 24981860]; BCL7C (IntAct/BioGRID) [PMID 24981860, 28514442, 33961781]; CAB39L (BioGRID) [PMID 33961781]; CDC45 (BioGRID) [PMID 33961781]; CIT (BioGRID) [PMID 31586073]; CSNK2A2 (IntAct/BioGRID) [PMID 26496610]; DMAP1 (BioGRID) [PMID 33961781]; DOK4 (BioGRID) [PMID 33961781]; DPF1 (BioGRID) [PMID 33961781]; DPF2 (IntAct/BioGRID) [PMID 24981860, 26186194, 28514442, 33961781]; DPF3 (IntAct/BioGRID) [PMID 26186194, 28514442, 33961781]; ERG (IntAct/BioGRID) [PMID 35140242]; FEV (IntAct/BioGRID) [PMID 35140242]; FMR1 (IntAct/BioGRID) [PMID 26186194, 28514442, 33961781]; GCM1 (IntAct/BioGRID) [PMID 35140242].
BCL7B interacts with HDGFL2 (BioGRID) [PMID 33961781]; JUNB (BioGRID) [PMID 33961781]; KIFBP (BioGRID) [PMID 33961781]; KLF5 (IntAct/BioGRID) [PMID 35140242]; KPNA1 (BioGRID) [PMID 33961781]; KPNA2 (BioGRID) [PMID 33961781]; LCOR (BioGRID) [PMID 33961781]; LHX1 (IntAct/BioGRID) [PMID 35140242]; LHX2 (IntAct/BioGRID) [PMID 35140242]; LHX3 (IntAct/BioGRID) [PMID 35140242]; LHX4 (IntAct/BioGRID) [PMID 35140242]; LIN7C (BioGRID) [PMID 33961781]; LRRC17 (BioGRID) [PMID 33961781]; MAGEA3 (IntAct/BioGRID) [PMID 32296183]; MAGEA6 (IntAct/BioGRID) [PMID 25416956, 32296183]; MAPKAPK5 (BioGRID) [PMID 33961781]; MYC (BioGRID) [PMID 35013218]; MYCN (BioGRID) [PMID 35013218]; NAT9 (BioGRID) [PMID 33961781]; NDUFS5 (BioGRID) [PMID 33961781]; NIPSNAP1 (IntAct/BioGRID) [PMID 26496610]; NLRP2 (IntAct/BioGRID) [PMID 26496610]; NUP50 (IntAct/BioGRID) [PMID 26186194, 28514442, 33961781]; PAX6 (IntAct/BioGRID) [PMID 35140242]; PPIA (IntAct/BioGRID) [PMID 26496610].
BCL7B interacts with PRKCSH (BioGRID) [PMID 33961781]; PSMC5 (BioGRID) [PMID 33961781]; PSMD3 (BioGRID) [PMID 33961781]; RACGAP1 (IntAct/BioGRID) [PMID 26496610]; RAF1 (BioGRID) [PMID 36244648]; RHOD (BioGRID) [PMID 33961781]; RIGI (BioGRID) [PMID 32513696]; RNF10 (BioGRID) [PMID 33961781]; RPL18A (BioGRID) [PMID 33961781]; RPRD1B (BioGRID) [PMID 24981860]; RSBN1 (BioGRID) [PMID 33961781]; S100B (BioGRID) [PMID 33961781]; SAP30 (BioGRID) [PMID 33961781]; SLC14A1 (BioGRID) [PMID 33961781]; SMAD1 (BioGRID) [PMID 27703004]; SMAD9 (BioGRID) [PMID 33961781]; SMARCA2 (BioGRID) [PMID 24981860, 26344197, 31753913]; SMARCA4 (BioGRID) [PMID 24981860, 26344197, 29374058, 31043422, 35271311]; SMARCB1 (IntAct/BioGRID) [PMID 24981860, 26344197, 30108113, 31759698, 33961781]; SMARCC1 (BioGRID) [PMID 24981860]; SMARCC2 (IntAct/BioGRID) [PMID 24981860, 28514442, 33961781]; SMARCD1 (IntAct/BioGRID) [PMID 24981860, 26186194, 26344197, 28514442, 33961781]; SMARCD2 (BioGRID) [PMID 24981860, 26344197]; SMARCD3 (BioGRID) [PMID 24981860, 26344197]; SMARCE1 (IntAct/BioGRID) [PMID 24981860, 26186194, 28514442, 33961781].
BCL7B interacts with SNTG1 (BioGRID) [PMID 33961781]; SOX17 (IntAct/BioGRID) [PMID 35140242]; SOX2 (IntAct/BioGRID) [PMID 35140242]; SP7 (IntAct/BioGRID) [PMID 35140242]; SPRTN (BioGRID) [PMID 33961781]; SS18 (IntAct/BioGRID) [PMID 24981860, 26186194, 28514442, 33961781]; SS18L1 (BioGRID) [PMID 24981860]; SS18L2 (BioGRID) [PMID 33961781]; SSX2 (BioGRID) [PMID 24981860, 26186194, 28514442, 33961781]; SSX2B (BioGRID) [PMID 24981860, 26186194, 28514442, 33961781]; TBXT (IntAct/BioGRID) [PMID 35140242]; TENT4B (BioGRID) [PMID 26496610]; TERF1 (IntAct/BioGRID) [PMID 21044950]; TERF2IP (IntAct/BioGRID) [PMID 21044950]; TMEM248 (IntAct/BioGRID) [PMID 26496610]; TRIM25 (BioGRID) [PMID 29117863]; URI1 (BioGRID) [PMID 24981860]; WDR62 (IntAct/BioGRID) [PMID 26496610]; ZNF396 (BioGRID) [PMID 33961781].
BCL7B is in a complex with ACTB (IntAct) [PMID 9843504, 9845365, 10884406, 11073988, 11790558, 12620226 and 7 more]; ACTL6A (IntAct) [PMID 9843504, 9845365, 10884406, 11073988, 11790558, 12620226 and 7 more]; ACTL6B (IntAct) [PMID 9843504, 11790558, 12620226, 14681455, 23644491, 28408647 and 3 more]; ARID1A (IntAct) [PMID 9843504, 9845365, 10884406, 11073988, 11790558, 12620226 and 4 more]; BCL7A (IntAct) [PMID 9843504, 9845365, 10884406, 11073988, 11790558, 12620226 and 7 more]; BCL7C (IntAct) [PMID 9843504, 9845365, 10884406, 11073988, 11790558, 12620226 and 7 more]; BICRA (IntAct) [PMID 9843504, 11790558, 12620226, 14681455, 23644491, 28408647 and 3 more]; BICRAL (IntAct) [PMID 9843504, 11790558, 12620226, 14681455, 23644491, 28408647 and 3 more]; BRD9 (IntAct) [PMID 9843504, 11790558, 12620226, 14681455, 23644491, 28408647 and 3 more]; DPF2 (IntAct) [PMID 9843504, 9845365, 10884406, 11073988, 11790558, 12620226 and 4 more]; PHF10 (IntAct) [PMID 9843504, 9845365, 10884406, 11073988, 11790558, 12620226 and 4 more]; SMARCA2 (IntAct) [PMID 9843504, 11790558, 12620226, 14681455, 23644491, 28408647 and 3 more]; SMARCA4 (IntAct) [PMID 9843504, 9845365, 10884406, 11073988, 11790558, 12620226 and 7 more]; SMARCB1 (IntAct) [PMID 9843504, 9845365, 10884406, 11073988, 11790558, 12620226 and 4 more]; SMARCC1 (IntAct) [PMID 9843504, 9845365, 10884406, 11073988, 11790558, 12620226 and 7 more]; SMARCD1 (IntAct) [PMID 9843504, 9845365, 10884406, 11073988, 11790558, 12620226 and 7 more]; SMARCE1 (IntAct) [PMID 9843504, 9845365, 10884406, 11073988, 11790558, 12620226 and 4 more]; SS18 (IntAct) [PMID 9843504, 11790558, 12620226, 14681455, 23644491, 28408647 and 3 more].